Set: failure of ventral body wall closure
Species: Mus musculus (genes given as human orthologs)
Database: Harmonizome dataset MPO Gene-Phenotype Associations
Description: failure of the lateral body wall folds (a combination of mesoderm and ectoderm arising on each side of the embryo) to progress ventrally and meet in the midline and/or fuse to close the ventral body wall; normally, this closure is aided by growth of the head and tail folds that cause the embryo to curve into the fetal position and is complete except in the region of the connecting stalk (future umbilical cord); if closure fails, ventral body wall defects occur in the thorax, abdomen, and pelvis and involve the heart (ectopia cordis), abdominal viscera (gastroschisis), and/or urogenital organs (bladder or cloacal exstrophy), depending upon the location and size of the abnormality (Mammalian Phenotype Ontology, MP_0013283)
Link: http://www.informatics.jax.org/searches/Phat.cgi?id=MP:0013283
Set type: phenotype
Association: gene-phenotype associations from phenotyping studies of knockout mice
Measurement: association by various assays depending on phenotype

Genes (4):
ALDH1A2 BMP4 CALR FLRT3
